Organism: Homo sapiens
Source: Enrichr library CellMarker Augmented 2021
Set type: marker genes of a cell type
Resource: http://biocc.hrbmu.edu.cn/CellMarker/

Genes (101):
NCOA4, MPP1, BMP2K, EVI2B, TLR4, VSIG4, CTSS, CPQ, GYPE, CYSLTR2, MBNL1, DOCK2, TAL1, SELP, MPEG1, HEMGN, F13A1, GLIPR1, FCGR3A, FLI1, USP15, CPED1, CFLAR, CREBRF, CSF1R,
APOL6, FPR1, HIPK3, CMKLR1, DPYD, PTPRC, TET2, KAT2B, TLR8, CD84, ZEB2, ALAS2, XAF1, CLEC12A, BACH1, GCSAML, AKAP19, MS4A4A, ITGB3, ITGAX, PPBP, CSF2RB, SAMSN1, PECAM1, LYST,
SPTA1, GYPB, CLEC2B, TM6SF1, FGL2, CLEC1B, MTMR10, CARD6, C3AR1, GBP2, CLEC4E, PICALM, SOS2, GYPA, AQP9, TLR6, JAK2, FCGR2C, IGSF6, SP100, SOD2, CD36, TFEC, STARD8, EPB42,
PARP14, GAB3, TLR1, PTGS1, LRRK2, RGS18, SRGN, ITGAV, CYBB, DENND4A, MNDA, CLIC2, SAMD9L, FCGR2A, CD93, SLFN14, SIGLEC9, IRAK3, CD163, CA1, CR1, FCGR2B, PIK3CG, MAP3K7CL, DDX60L,
MS4A6A

Set: Red Blood Cell (erythrocyte):Undefined
